Organism: Homo sapiens
Source: GenCC gene-disease validity submissions

Genes (1):
- SGK3 (serum/glucocorticoid regulated kinase family member 3): limited (autosomal dominant, Ambry Genetics); limited (autosomal dominant, PanelApp Australia) PMID:31821448

Disease: hypophosphatemic rickets
Identifier: MONDO:0024300
